# PMC3781103-pone.0074993.s004.xlsx-231-468 Overlap-UP-Table S2

Organism: Homo sapiens
Source: Enrichr library Rummagene signatures
Set type: gene sets mined from supplementary tables of open-access papers
Resource: https://rummagene.com/

Labelled up (15):
- CASP2 (caspase 2)
- CCDC69 (coiled-coil domain containing 69)
- CDH1 (cadherin 1)
- COBLL1 (cordon-bleu WH2 repeat protein like 1)
- CTSH (cathepsin H)
- FNBP1L (formin binding protein 1 like)
- LRIG1 (leucine rich repeats and immunoglobulin like domains 1)
- MYORG (myogenesis regulating glycosidase)
- PLEKHS1 (pleckstrin homology domain containing S1)
- PTGS1 (prostaglandin-endoperoxide synthase 1)
- SCARA3 (scavenger receptor class A member 3)
- SELENBP1 (selenium binding protein 1)
- SLC66A3 (solute carrier family 66 member 3)
- TMEM87B (transmembrane protein 87B)
- TRIB2 (tribbles pseudokinase 2)

Study: PMC3781103
